Organism: Rattus norvegicus
Source: Alliance of Genome Resources disease annotations
Evidence codes: IEA electronic annotation

Associated genes (4):
- Gstm2 (glutathione S-transferase mu 2): implicated via orthology, IEA based on GSTM1 (Hsa)
- Map2k1 (mitogen activated protein kinase kinase 1): implicated via orthology, IEA based on MAP2K1 (Hsa)
- Map2k2 (mitogen activated protein kinase kinase 2): implicated via orthology, IEA based on MAP2K2 (Hsa)
- Gstm1 (glutathione S-transferase mu 1): implicated via orthology, IEA based on GSTM1 (Hsa)

Disease: small intestine adenocarcinoma
A small intestine carcinoma that derives from epithelial cells of glandular origin.
Identifier: DOID:4906
Synonyms: small intestinal adenocarcinoma
Parent terms: is a adenocarcinoma; is a small intestine carcinoma
